EP4 subtype prostaglandin E2 receptor binding (GO:0031867)
Mus musculus, miEAA, GO Annotations indirect mature

microRNAs (1):
- mmu-miR-880-3p
